# double-stranded DNA binding

Organism: Gallus gallus
Source: Gene Ontology annotations
Aspect: molecular function
Further genes annotated only to more specific terms: 903
Evidence codes: IBA biological aspect of ancestor; IEA electronic annotation; ISS sequence or structural similarity

Binding to double-stranded DNA.

Genes annotated directly (9):
- MSH6 (mutS homolog 6): contributes to, IBA; IEA
- RAD51 (RAD51 recombinase): enables, IEA; ISS; IBA
- WDR48 (WD repeat domain 48): enables, ISS; IEA
- FBXO18 (F-box protein, helicase, 18): enables, IEA; ISS
- MSH2 (mutS homolog 2): contributes to, IBA; IEA
- CENPS (centromere protein S): contributes to, IEA
- RAD51AP1 (RAD51 associated protein 1): enables, ISS; IBA; IEA
- H1-0 (H1.0 H5 linker histone): enables, IEA; IBA
- PCID2 (PCI domain containing 2): enables, IEA; IBA

Genes annotated directly: enables, IEA (36):
- HNRNPU (heterogeneous nuclear ribonucleoprotein U)
- ARID4A (AT-rich interaction domain 4A)
- PRKDC (protein kinase, DNA-activated, catalytic polypeptide)
- JDP2 (Jun dimerization protein 2)
- LMNB1 (lamin B1)
- SARM1 (sterile alpha and TIR motif containing 1)
- STAT1 (signal transducer and activator of transcription 1)
- LOC107055444 (activated RNA polymerase II transcriptional coactivator p15-like)
- CRY1 (cryptochrome circadian regulator 1)
- REXO4 (REX4 homolog, 3'-5' exonuclease)
- TOP1 (DNA topoisomerase I)
- RXRA (retinoid X receptor alpha)
- LOC769000 (mothers against decapentaplegic homolog 2-like)
- DDX11 (DEAD/H-box helicase 11)
- TARDBP (TAR DNA binding protein)
- HMGB2 (high mobility group box 2)
- POLR3F (RNA polymerase III subunit F)
- BRCA2 (BRCA2, DNA repair associated)
- SUB1 (SUB1 regulator of transcription)
- POLG2 (DNA polymerase gamma 2, accessory subunit)
- A0A8V0XY30
- CGGBP1 (CGG triplet repeat binding protein 1)
- SP3 (Sp3 transcription factor)
- DDX60 (DExD/H-box helicase 60)
- SPRTN (SprT-like N-terminal domain)
- FOS (Fos proto-oncogene, AP-1 transcription factor subunit)
- FOSL2 (FOS like 2, AP-1 transcription factor subunit)
- A0A3Q3B2P0
- SMAD2 (SMAD family member 2)
- NTHL1 (nth like DNA glycosylase 1)
- PURA (purine rich element binding protein A)
- LSM14A (LSM14A, mRNA processing body assembly factor)
- APTX (aprataxin)
- NEIL3 (nei like DNA glycosylase 3)
- NR4A1 (nuclear receptor subfamily 4 group A member 1)
- MCM10 (minichromosome maintenance 10 replication initiation factor)

Genes annotated directly: enables, IBA; IEA (6):
- CGAS (cyclic GMP-AMP synthase)
- KIN (Kin17 DNA and RNA binding protein)
- NUCKS1 (nuclear casein kinase and cyclin dependent kinase substrate 1)
- RAD51B (RAD51 paralog B)
- SYCP1 (synaptonemal complex protein 1)
- TDP1 (tyrosyl-DNA phosphodiesterase 1)

Genes annotated directly: contributes to, IBA (4):
- A0A8V0XL70
- SGF29 (SAGA complex associated factor 29)
- XRCC5 (X-ray repair cross complementing 5)
- XRCC6 (X-ray repair cross complementing 6)

Genes annotated directly: enables, IBA (12):
H1-03 H1-010 A0A8V0YP06 H1-01 CAMTA1 PSMC3IP SMC3 H1-1L H1-1R DMC1 SETMAR P09987

Identifier: GO:0003690
Synonyms: dsDNA binding
Parent terms: is a DNA binding
Child terms with annotated genes: double-stranded telomeric DNA binding (7); double-stranded methylated DNA binding (3); mismatched DNA binding (12); hemi-methylated DNA-binding (4); supercoiled DNA binding (3); DNA-DNA tethering activity (5); sequence-specific double-stranded DNA binding (905)
